# cell redox homeostasis

Organism: Rattus norvegicus
Source: Gene Ontology annotations
Aspect: biological process
Evidence codes: IBA biological aspect of ancestor; IEA electronic annotation; IMP mutant phenotype; ISO sequence orthology; ISS sequence or structural similarity

Any process that maintains the redox environment of a cell or compartment within a cell.

Genes annotated directly (14):
- Ero1a (endoplasmic reticulum oxidoreductase 1 alpha): acts upstream of or within, ISO | involved in, ISS; IEA; ISO
- Gclc (glutamate-cysteine ligase, catalytic subunit): involved in, ISS; IEA; ISO
- Git1 (GIT ArfGAP 1): involved in, ISS; ISO
- Gsr (glutathione-disulfide reductase): involved in, IEA; IBA
- Il6 (interleukin 6): involved in, IMP PMID:7538937
- Krit1 (KRIT1, ankyrin repeat containing): involved in, IBA; IEA; ISO
- Nfe2l2 (NFE2 like bZIP transcription factor 2): involved in, IMP PMID:16314513; ISS; IEA; ISO
- Nnt (nicotinamide nucleotide transhydrogenase): involved in, IMP PMID:22198343
- Prdx1l1 (peroxiredoxin 1-like 1): involved in, IBA; IEA
- Prdx4 (peroxiredoxin 4): acts upstream of or within, ISO | involved in, IBA
- Selenot (selenoprotein T): involved in, ISS; IBA; IEA; ISO
- Txn1 (thioredoxin 1): acts upstream of or within, ISO | involved in, IBA; ISO
- Txnrd1 (thioredoxin reductase 1): involved in, IEA; IBA
- Txnrd2 (thioredoxin reductase 2): involved in, IEA; ISS; IBA; ISO

Genes annotated directly: involved in, ISO (6):
- Selenos (selenoprotein S)
- Egln2 (egl-9 family hypoxia-inducible factor 2)
- Chd6 (chromodomain helicase DNA binding protein 6)
- Bola2 (bolA family member 2)
- Bola2l2 (bolA family member 2 like 2)
- Nqo1 (NAD(P)H quinone dehydrogenase 1)

Genes annotated directly: acts upstream of or within, ISO (7):
- Apex1 (apurinic/apyrimidinic endodeoxyribonuclease 1)
- Slc2a10 (solute carrier family 2 member 10)
- Selenon (selenoprotein N)
- Gimap6 (GTPase, IMAP family member 6)
- Ddit3 (DNA-damage inducible transcript 3)
- Abcc1 (ATP binding cassette subfamily C member 1)
- Ero1b (endoplasmic reticulum oxidoreductase 1 beta)

Genes annotated directly: involved in, IEA (14):
- Erp44 (endoplasmic reticulum protein 44)
- Nhlrc2 (NHL repeat containing 2)
- Nxn (nucleoredoxin)
- Pcbd2 (pterin-4 alpha-carbinolamine dehydratase 2)
- Pdia2 (protein disulfide isomerase family A, member 2)
- Qsox2 (quiescin sulfhydryl oxidase 2)
- Sco1 (synthesis of cytochrome C oxidase 1)
- Sco2 (synthesis of cytochrome C oxidase 2)
- Tmx1 (thioredoxin-related transmembrane protein 1)
- Tmx3 (thioredoxin-related transmembrane protein 3)
- Tmx4 (thioredoxin-related transmembrane protein 4)
- Txndc11 (thioredoxin domain containing 11)
- Txndc5 (thioredoxin domain containing 5)
- Txnrd3 (thioredoxin reductase 3)

Genes annotated directly: involved in, IEA; ISO (4):
- Sephs1 (selenophosphate synthetase 1)
- Glrx3 (glutaredoxin 3)
- Nxnl1 (nucleoredoxin-like 1)
- Gpx1 (glutathione peroxidase 1)

Genes annotated directly: involved in, IBA (7):
- Prdx1 (peroxiredoxin 1)
- Prdx2 (peroxiredoxin 2)
- Prdx3 (peroxiredoxin 3)
- Prdx5 (peroxiredoxin 5)
- Prdx6 (peroxiredoxin 6)
- Txn2 (thioredoxin 2)
- Txndc2 (thioredoxin domain containing 2)

Identifier: GO:0045454
Parent terms: is a cellular homeostasis
